Organism: Rattus norvegicus
Source: Gene Ontology annotations
Aspect: biological process
Evidence codes: ISS sequence or structural similarity

Genes annotated directly (1):
- Park7 (Parkinsonism associated deglycase): involved in, ISS

GO term: positive regulation of oxidative phosphorylation uncoupler activity
Any process that activates or increases the frequency, rate or extent of oxidative phosphorylation uncoupler activity.
Identifier: GO:2000277
Parent terms: is a regulation of transmembrane transporter activity; is a positive regulation of transporter activity
